Joubert Syndrome 26
Homo sapiens, Alliance of Genome Resources disease annotations

A Joubert syndrome characterized by global developmental delay and cerebellar hypoplasia that has material basis in homozygous mutation in the KIAA0556 gene on chromosome 16p12.

Identifier: DOID:0110995
Synonyms: JBTS26; KATNIP & KIAA0556-RELATED DISORDERS; KATNIP-RELATED CONDITION; KIAA0556-RELATED DISORDERS
Parent terms: is a Joubert syndrome
Evidence codes: IAGP association of genotype and phenotype; IEA electronic annotation

Associated genes (1):
- KATNIP (katanin interacting protein): implicated, IAGP | implicated via orthology, IEA based on Katnip (Mmu)
